Organism: Homo sapiens
Source: Enrichr library PFOCR Pathways 2023
Set type: genes read from a pathway figure of a published paper
Resource: https://pfocr.wikipathways.org/

Genes (48):
- CCND2 (cyclin D2)
- NDUFB2 (NADH:ubiquinone oxidoreductase subunit B2)
- GFAP (glial fibrillary acidic protein)
- MCL1 (MCL1 apoptosis regulator, BCL2 family member)
- FHL1 (four and a half LIM domains 1)
- STAM (signal transducing adaptor molecule)
- PIM1 (Pim-1 proto-oncogene, serine/threonine kinase)
- CREBBP (CREB binding lysine acetyltransferase)
- NDUFB1 (NADH:ubiquinone oxidoreductase subunit B1)
- CNTFR (ciliary neurotrophic factor receptor)
- NDUFAB1-PS
- SOCS1 (suppressor of cytokine signaling 1)
- NDUFA10 (NADH:ubiquinone oxidoreductase subunit A10)
- NDUFS2 (NADH:ubiquinone oxidoreductase core subunit S2)
- NDUFS1 (NADH:ubiquinone oxidoreductase core subunit S1)
- IRF9 (interferon regulatory factor 9)
- CISH (cytokine inducible SH2 containing protein)
- EGF (epidermal growth factor)
- SOS1 (SOS Ras/Rac guanine nucleotide exchange factor 1)
- SDHA (succinate dehydrogenase complex flavoprotein subunit A)
- NDUFA1 (NADH:ubiquinone oxidoreductase subunit A1)
- BCL2L1 (BCL2 like 1)
- MTOR (mechanistic target of rapamycin kinase)
- PIK3CD (phosphatidylinositol-4,5-bisphosphate 3-kinase catalytic subunit delta)
- STAT1 (signal transducer and activator of transcription 1)
- PTPN11 (protein tyrosine phosphatase non-receptor type 11)
- GRB2 (growth factor receptor bound protein 2)
- PIAS4 (protein inhibitor of activated STAT 4)
- AOX1 (aldehyde oxidase 1)
- PTPN2 (protein tyrosine phosphatase non-receptor type 2)
- ATP12A (ATPase H+/K+ transporting non-gastric alpha2 subunit)
- COX17 (cytochrome c oxidase copper chaperone COX17)
- CYC1 (cytochrome c1)
- NDUFV2 (NADH:ubiquinone oxidoreductase core subunit V2)
- MYC (MYC proto-oncogene, bHLH transcription factor)
- MIA (MIA SH3 domain containing)
- NDUFA13 (NADH:ubiquinone oxidoreductase subunit A13)
- HRAS (HRas proto-oncogene, GTPase)
- COX7B (cytochrome c oxidase subunit 7B)
- JAK3 (Janus kinase 3)
- RAF1 (Raf-1 proto-oncogene, serine/threonine kinase)
- AKT1 (AKT serine/threonine kinase 1)
- SDHC (succinate dehydrogenase complex subunit C)
- NDUFA12 (NADH:ubiquinone oxidoreductase subunit A12)
- CNTF (ciliary neurotrophic factor)
- BCL2 (BCL2 apoptosis regulator)
- CSF2 (colony stimulating factor 2)
- NDUFAB1 (NADH:ubiquinone oxidoreductase subunit AB1)

Set: PMC6580171 F4
Study: PMC6580171
